Arthropathy NOS
Homo sapiens, Enrichr library PheWeb 2019

Set type: genes mapped to variants associated with a trait
Resource: http://pheweb.sph.umich.edu/

Genes (25):
- DAOA (D-amino acid oxidase activator)
- BIRC8 (baculoviral IAP repeat containing 8)
- LINGO2 (leucine rich repeat and Ig domain containing 2)
- LAMA1 (laminin subunit alpha 1)
- GULP1 (GULP PTB domain containing engulfment adaptor 1)
- SRC (SRC proto-oncogene, non-receptor tyrosine kinase)
- ZNF692 (zinc finger protein 692)
- C6orf15 (chromosome 6 open reading frame 15)
- CALN1 (calneuron 1)
- SLIT3 (slit guidance ligand 3)
- MUC22 (mucin 22)
- HNRNPH1 (heterogeneous nuclear ribonucleoprotein H1)
- KCNJ3 (potassium inwardly rectifying channel subfamily J member 3)
- BNIP3L (BCL2 interacting protein 3 like)
- LMO4 (LIM domain only 4)
- AC011294.3
- KLF7 (KLF transcription factor 7)
- RUFY1 (RUN and FYVE domain containing 1)
- PPP1R16B (protein phosphatase 1 regulatory subunit 16B)
- STON2 (stonin 2)
- COL5A1 (collagen type V alpha 1 chain)
- DNMBP (dynamin binding protein)
- SPRY2 (sprouty RTK signaling antagonist 2)
- NDUFA12 (NADH:ubiquinone oxidoreductase subunit A12)
- ATXN7L1 (ataxin 7 like 1)
